Organism: Homo sapiens
Source: SynGO expert annotations, shown on human orthologs

Genes annotated directly (5):
- AGRN (agrin): (Intact tissue, Antibody, Electron Microscopy) PMID 10594644
- LAMA5 (laminin subunit alpha 5): (Intact tissue, Cultured neurons, Over-expression, Antibody, Confocal, Western blot, Biochemical fractionation) PMID 29091766
- MMP9 (matrix metallopeptidase 9): (Intact tissue, Antibody, Electron Microscopy) PMID 18332222
- SPARCL1 (SPARC like 1): (Intact tissue, Antibody, Electron Microscopy) PMID 17151913
- TNC (tenascin C): (Intact tissue, Antibody, Electron Microscopy) PMID 21734302

Synaptic term: extracellular matrix of synaptic cleft
Identifier: GO:0098965
Parent terms: under synaptic cleft
